# tRNA methyltransferase activity

Organism: Homo sapiens
Source: Harmonizome dataset GO Molecular Function Annotations 2023
Set type: molecular function
Association: gene-molecular function associations from curated gene annotations
Measurement: association by literature curation

Catalysis of the transfer of a methyl group from a donor to a nucleoside residue in a tRNA molecule. (Gene Ontology, GO_0008175)

Genes (14):
- TRMT13 (tRNA methyltransferase 13)
- BCDIN3D (BCDIN3 domain containing RNA methyltransferase)
- THUMPD3 (THUMP domain 3 tRNA guanosine methyltransferase)
- ALKBH8 (alkB homolog 8, tRNA methyltransferase)
- THUMPD2 (THUMP domain 2 tRNA and snRNA guanosine methyltransferase)
- TRMT44 (tRNA methyltransferase 44 homolog)
- TYW2 (tRNA wybutosine-synthesizing protein 2)
- TRDMT1 (tRNA aspartic acid methyltransferase 1)
- LCMT2 (leucine carboxyl methyltransferase 2)
- TYW3 (tRNA-yW synthesizing protein 3 homolog)
- FTSJ1 (FtsJ RNA 2'-O-methyltransferase 1)
- TRMT9B (tRNA methyltransferase 9B (putative))
- METTL2B (methyltransferase 2B, tRNA N3-cytidine)
- TARBP1 (tRNA guanosine 2 -O-methyltransferase TARBP1)

Link: http://amigo.geneontology.org/amigo/term/GO:0008175
